Structure: haltere pedicel
Species: Drosophila melanogaster
Database: Alliance of Genome Resources curated wild-type expression
Description: Middle segment of the haltere.
Identifier: FBbt:00004785
Parent terms: is a appendage segment; part of haltere
Child terms with annotated genes: dorsal pedicellar campaniform sensillum (1); ventral pedicellar campaniform sensillum (1)

Genes expressed here (2):
- ds (dachsous): (third instar larval stage, in situ reporter) PMID:7601355
- fru (fruitless): (adult stage, in situ reporter) PMID:15211467

Further genes annotated to more specific terms (1):
- Ten-m (Tenascin major)
